Organism: Homo sapiens
Source: Harmonizome dataset NURSA Protein-Protein Interactions
Set type: interacting protein
Association: protein-protein associations by co-occurrence of proteins in complexes recovered using IP-MS
Measurement: protein complex by immuno-precipitation followed by mass spectrometry

Genes (5):
DNM3 PPP1R12A SHANK1 ZNF292 AFG1L

Gene list: DNM2
dynamin 2. Dynamins represent one of the subfamilies of GTP-binding proteins. These proteins share considerable sequence similarity over the N-terminal portion of the molecule, which contains the GTPase domain. Dynamins are associated with microtubules. They have been implicated in cell processes such as endocytosis and cell motility, and in alterations of the membrane that accompany certain activities such as bone resorption by osteoclasts. Dynamins bind many proteins that bind actin and other cytoskeletal proteins. Dynamins can also self-assemble, a process that stimulates GTPase activity. Five alternatively spliced transcripts encoding different proteins have been described. Additional alternatively spliced transcripts may exist, but their full-length nature has not been determined. [provided by RefSeq, Jun 2010] (NCBI Entrez Gene Database, 1785)
Link: http://www.ncbi.nlm.nih.gov/gene/1785
